Organism: Homo sapiens
Source: Harmonizome dataset COSMIC Cell Line Gene CNV Profiles
Set type: cell line
Association: gene-cell line associations by copy number variation of gene across cell lines
Measurement: copy number variation by microarray

High copy number (461):
GAPVD1 HSPA5 RABEPK PBX3 MAPKAP1 COX4I1 CDH11 LOC146513 FOXL1 FLJ30679 FOXC2 FENDRR BPIFA4P BPIFB4 BPIFA2 DNMT3B MAPRE1 LINC00922 BPIFA3 BPIFB2 BPIFB3 BPIFB6 FOXF1 SUN5 LINC00917
MTHFSD BPIFA1 COMMD7 MLLT10P1 BPIFB1 LINC00622 HSD3B2 HSD3B1 HSD3BP4 BFSP1 ACTR5 CDK5RAP1 FRG1BP SACK1D CD2 HAO2 ZNF697 SLC32A1 C20orf203 PCSK2 DHX35 LOC149950 SNRPB2 CD101 PPP1R16B
ZHX3 NBPF7P WDR3 LPIN3 TTF2 NOTCH2 OTOR PLCG1 VTCN1 LOC339568 SNTA1 REG4 PTGFRN DSN1 GDAP2 ADAM30 TRIM45 MIR942 SPAG17 EMILIN3 MAN1A2 SAMHD1 MYL9 SLA2 VSTM2L
TTLL9 MTCL2 TLDC2 CAND1 MAFB WARS2 TTI1 PHGDH ACTL10 KIF3B NDRG3 C20orf144 RBL1 TGIF2-RAB5IF XKR7 TOP1 E2F1 MROH8 ASXL1 ARHGAP40 RAB5IF HMGCS2 CHMP4B CCM2L PDRG1
TBX15 NECAB3 ADIG TGIF2 CTNNBL1 POFUT1 ERGIC3 GHRH SPAG4 DLGAP4 RPN2 FOXS1 MANBAL CBFA2T2 RPRD1B TGM2 MYLK2 TM9SF4 NFS1 LOC100287792 TSPYL3 RBM12 CPNE1 ZNF341 HCK
FER1L4 CHD6 DUSP15 PXMP4 ROMO1 PLAGL2 LOC283914 SNORA71D DNTTIP1 EPPIN UBE2C LINC00489 WFDC10A TNNC2 WFDC10B SPINT3 RALGAPB ASIP MMP9 RALY SRC RBM39 KIAA1755 ZSWIM1 EIF2S2
SNORA71A MIR4755 WFDC13 WFDC11 SPATA25 SNX21 SPINT4 EPPIN-WFDC6 ACOT8 NORAD NEURL2 LBP ZSWIM3 SNORA71C ZNF335 BPI AAR2 WFDC3 WFDC9 SNHG11 CTSA SNHG17 PLTP SNORA71B PCIF1
WFDC6 EPB41L1 WFDC8 GDF5-AS1 PIGT PROCR CNBD2 SCAND1 SACK1C WFDC2 SYS1 EIF6 PHF20 TP53TG5 MMP24 SDC4 RBPJL MMP24OS SYS1-DBNDD2 TPX2 CEP250 C20orf173 DBNDD2 GDF5 MATN4
ELMO2 SLC35H1 MIR499B MIR499A EDEM2 BLCAP NNAT SLPI CD40 ZNF334 PTPRT TRPC4AP AHCY CDH22 MKRN7P SLC12A5 NCOA5 ID1 MIR3193 COX4I2 SLC13A3 REM1 SLC2A10 ACSS2 MYH7B
LINC00028 GSS MIR3616 TP53RK KCNS1 WFDC5 BCL2L1 HM13-AS1 HM13 STK4 DEFB124 OCSTAMP PI3 SCARNA15 DEFB115 DEFB121 WFDC12 DEFB123 DEFB116 SEMG1 STK4-DT SEMG2 DEFB122 DEFB118 DEFB119
TOMM34 LINC00494 SRSF6 L3MBTL1 MIR644A DYNLRB1 ARFGEF2 GGT7 KCNB1 SGK2 MAP1LC3A CSE1L NCOA6 HMGB3P1 PREX1 TP53INP2 ITCH KCNK15 ZFAS1 PTGIS PIGU IFT52 R3HDML YWHAB ZMYND8
NCOA3 ZNFX1 RIMS4 SNORD12 LOC100131496 ADA OSER1 PABPC1L CCN5 DDX27 MYBL2 OSER1-DT SNORD12B SNORD12C JPH2 EYA2 STAU1 GTSF1L HNF4A GDAP1L1 PEDS1 LINC01620 MIR3646 B4GALT5 TTPAL
SPATA2 PEDS1-UBE2V1 RNF114 TOX2 SULF2 FITM2 SLC9A8 SNAI1 UBE2V1 PKIG MC3R CEBPB SERINC3 KCNG1 MOCS3 DPM1 PARD6B BCAS4 MIR645 MIR3194 ADNP SNORD56 RIPOR3 ATP9A SALL4
PTPN1 NFATC2 CBLN4 ZFP64 DOK5 CYP24A1 MIR4756 TSHZ2 ZNF217 SUMO1P1 PFDN4 BCAS1 BASP1-AS1 TARS1 BASP1 PRKAA1 CARD6 SNORD72 SUB1 MARCHF11 RXFP3 RPL37 ZNF622 LOC100506548 LOC340113
RETREG1 TTC33 NPR3 AMACR PLCXD3 PTGER4 C1QTNF3 SLC45A2 C7 MYO10 LOC401177 MROH2B GDNF SPEF2 WDR70 MIR3650 FYB1 ANKH EGFLAM-AS2 MIR4637 SLC1A3 CPLANE1 EGFLAM-AS4 LIFR C9
IL7R C6 OTULINL RICTOR EGFLAM DAB2 DNAH5 LOC100130744 GDNF-AS1 NUP155 LOC100132356 FBXO4 TRIO HMGCS1 LOC648987 GHR OXCT1 ANXA2R CCL28 RIMOC1 LOC100506639 LOC153684 NIPBL OSMR ZBTB35
CAPSL LOC646719 FBXL7 MRPS30 LMBRD2 RANBP3L SKP2 SELENOP MIR580 C5orf34 UGT3A1 PAIP1 TMEM267 UGT3A2 CCDC152 TTC23L HCN1 FGF10 RAI14 PRLR RAD1 AGXT2 DNAJC21 BRIX1 NNT
LOC340107 PPP6C SCAI IRF8 CDYL2 MAF CDH8 DYNLRB2 MON1B CMC2 CENPN SYCE1L ADAMTS18 UBE2MP1 MIR4719 KARS1 TERF2IP DSTN JARID2 DTNBP1 TENT5C CNTNAP4 LOC100130700 LOC146481 ADAMTS12
CTNND2 LSP1P3 CDH6 PRDM9 CDH10 CDH9 PMCHL1 GUSBP1 CDH12 CDH18 SNORD112

Low copy number (13):
FILIP1L, SVIL, MIR604, MIR938, GALNT13, PARD3, SNORD27, PDE4D, DIAPH2, MIR4767, PUDP, STS, FFAR3

Gene list: KON
cell line derived from -666 (Catalogue of Somatic Mutations In Cancer)
